# supramolecular fiber

Organism: Homo sapiens
Source: Gene Ontology annotations
Aspect: cellular component
Further genes annotated only to more specific terms: 914
Evidence codes: IDA direct assay; IEA electronic annotation

A polymer consisting of an indefinite number of protein or protein complex subunits that have polymerised to form a fiber-shaped structure.

Genes annotated directly (6):
- MYH7 (myosin heavy chain 7): located in, IEA
- DES (desmin): located in, IEA
- ODAM (odontogenic, ameloblast associated): located in, IDA PMID:14647039
- SNCA (synuclein alpha): located in, IDA PMID:17222866; IDA PMID:18346205; IDA PMID:23507046
- SSNA1 (SS nuclear autoantigen 1): located in, IDA PMID:22008182
- MYH9 (myosin heavy chain 9): located in, IEA

Identifier: GO:0099512
Parent terms: is a supramolecular polymer
Child terms with annotated genes: microfibril (18); myosin filament (20); contractile muscle fiber (251); fibronectin fibril (1); elastic fiber (45); cytoophidium (3); collagen beaded filament (5); polymeric cytoskeletal fiber (657)
